Organism: Homo sapiens
Source: Enrichr library Rare Diseases AutoRIF ARCHS4 Predictions
Set type: genes associated with a disease
Resource: https://amp.pharm.mssm.edu/geneshot/

Genes (200):
A1CF, AADAC, ABCG8, ACAA1, ACE, ACE2, ACSL5, ACSM5, ACY1, ADAMDEC1, ADGRG7, ADH1C, ADH6, AFM, AGXT, AGXT2, AKR7A3, ALDOB, ALPI, AMN, ANG, ANGPTL3, ANPEP, AOC1, APOA4,
APOBEC1, APOC3, APOC4-APOC2, ARG1, BAIAP2L2, BTNL3, BTNL8, C11orf86, C17orf78, C1orf115, C2, C8A, CCL15-CCL14, CCL25, CDH17, CDHR2, CDHR5, CDX1, CDX2, CES2, CFB, CHP2, CIDEB, CLCA1, CLDN15,
CLRN3, CNDP2, CPB2, CPO, CREB3L3, CRYL1, CUBN, CYP2C18, CYP2C9, CYP2D6, CYP2J2, CYP4A11, CYP4F12, CYP4F2, CYP4F3, DEFA5, DEFA6, DGAT1, DHRS11, DPEP1, DPP4, DPYS, ENPEP, ENPP7, ENTPD5,
ENTPD8, EPHX2, EPS8L3, FABP1, FABP2, FABP6, FAM3B, FMO5, G6PC1, GBA3, GJB1, GLYCTK, GPA33, GSTA1, GUCA2A, GUCA2B, GUCY2C, HAO1, HGD, HHLA2, HKDC1, HNF4A, HNF4G, HPR, HPX,
HSD17B11, IL22RA1, ISX, ITIH1, ITIH4, ITLN2, KHK, KNG1, KRT20, LGALS4, MALRD1, MAOA, MAT1A, MEP1A, MEP1B, MGAM, MISP, MLXIPL, MOGAT2, MST1, MTTP, MUC13, MUC17, MUC3A, MYO1A,
NAALADL1, NAT2, NHERF4, NR1H4, NR1I2, ORM2, OTC, PAH, PBLD, PCK1, PCK2, PEPD, PHGR1, PLA2G12B, PLB1, PLCB3, PLEKHG6, PLG, PLS1, PRAP1, PRODH2, PRR15L, PTPRH, RBP2, REEP6,
RP11-400G3.5, RP11-407N17.3, SDCBP2, SEC16B, SECTM1, SELENOP, SERPINA1, SERPINA4, SERPINC1, SI, SLC10A2, SLC13A1, SLC13A2, SLC15A1, SLC17A4, SLC22A1, SLC23A1, SLC28A1, SLC2A2, SLC39A5, SLC46A3, SLC51B, SLC5A1, SLC5A12, SLC5A9,
SLC67A1, SLC6A19, SLC7A7, SLC7A9, SLCO1B1, SULT1A2, TDP2, TM4SF20, TMBIM1, TMEM176A, TMEM253, TMEM37, TMEM82, TMIGD1, TRIM15, TSPAN8, UGT2A3, UGT2B7, UNC5CL, USH1C, VIL1, VNN1, VTN, XPNPEP2, ZG16

Set: Aminoaciduria
